# SYTL2

Organism: Homo sapiens
Source: Harmonizome dataset Pathway Commons Protein-Protein Interactions
Set type: interacting protein
Association: protein-protein associations from low-throughput or high-throughput protein-protein interaction data
Measurement: association by data aggregation

synaptotagmin-like 2. The protein encoded by this gene is a synaptotagmin-like protein (SLP) that belongs to a C2 domain-containing protein family. The SLP homology domain (SHD) of this protein has been shown to specifically bind the GTP-bound form of Ras-related protein Rab-27A (RAB27A). This protein plays a role in RAB27A-dependent vesicle trafficking and controls melanosome distribution in the cell periphery. Alternative splicing results in multiple transcript variants encoding distinct isoforms.[provided by RefSeq, Jun 2009] (NCBI Entrez Gene Database, 54843)

Genes (8):
FBXO25 HNRNPA1 PPP1CA RAB27A RAB27B RPAP1 SRC UBC

Link: http://www.ncbi.nlm.nih.gov/gene/54843
